microRNA set: Lbr
Species: Mus musculus
Database: miEAA, NPInter mature

microRNAs (33):
- mmu-miR-103-3p
- mmu-miR-107-3p
- mmu-miR-1192
- mmu-miR-124-3p
- mmu-miR-142a-3p
- mmu-miR-1839-3p
- mmu-miR-186-3p
- mmu-miR-1897-3p
- mmu-miR-1961
- mmu-miR-196a-5p
- mmu-miR-196b-5p
- mmu-miR-1971
- mmu-miR-1981-5p
- mmu-miR-202-3p
- mmu-miR-290a-3p
- mmu-miR-292a-3p
- mmu-miR-293-3p
- mmu-miR-294-3p
- mmu-miR-295-3p
- mmu-miR-329-3p
- mmu-miR-330-3p
- mmu-miR-340-3p
- mmu-miR-350-3p
- mmu-miR-362-3p
- mmu-miR-376b-3p
- mmu-miR-376c-3p
- mmu-miR-450b-3p
- mmu-miR-452-3p
- mmu-miR-495-3p
- mmu-miR-543-3p
- mmu-miR-742-3p
- mmu-miR-9-3p
- mmu-miR-98-5p
